Organism: Canis lupus familiaris
Source: Gene Ontology annotations
Aspect: molecular function
Further genes annotated only to more specific terms: 2170
Evidence codes: IEA electronic annotation

Genes annotated directly (3):
- ADAP1 (ArfGAP with dual PH domains 1): enables, IEA
- PLCD1 (phospholipase C delta 1): enables, IEA
- UCP1 (uncoupling protein 1): enables, IEA

GO term: anion binding
Binding to an anion, a charged atom or group of atoms with a net negative charge.
Identifier: GO:0043168
Parent terms: is a ion binding
Child terms with annotated genes: inositol hexakisphosphate binding (5); phosphatidylserine binding (56); UTP binding (1); ATP binding (1224); GTP binding (362); phosphatidylinositol-3,4,5-trisphosphate binding (27); FMN binding (14); phosphatidylinositol-5-phosphate binding (11); AMP binding (12); GMP binding (1); GDP binding (34); pyridoxal phosphate binding (51); cAMP binding (15); cGMP binding (10); thiamine pyrophosphate binding (7); phosphopantetheine binding (1); chloride ion binding (6); carboxylic acid binding (120); dGTP binding (1); phosphatidylinositol binding (99); ethanol binding (1); lysophosphatidic acid binding (8); phosphate ion binding (7); sulfate binding (2); alkanesulfonate binding (1); glutathione binding (4); ADP binding (22); inositol 1,3,4,5 tetrakisphosphate binding (2); suramin binding (1); 3'-phosphoadenosine 5'-phosphosulfate binding (2); flavin adenine dinucleotide binding (82); fructose-6-phosphate binding (5); phosphatidylinositol-4-phosphate binding (21); phosphatidic acid binding (11); NADP+ binding (2); NADPH binding (12); NAD+ binding (14); NADH binding (4); inositol 1,4,5 trisphosphate binding (11); bicarbonate binding (1); ADP-D-ribose binding (1); coenzyme A binding (1); acyl-CoA binding (20); phosphatidylglycerol binding (10); ceramide 1-phosphate binding (4); riboflavin binding (1); phosphatidylinositol bisphosphate binding (75); enterobactin binding (2); Ac-Asp-Glu binding (1)
